Organism: Homo sapiens
Source: Gene Ontology annotations
Aspect: biological process
Evidence codes: IDA direct assay

Genes annotated directly (1):
- NR1H4 (nuclear receptor subfamily 1 group H member 4): involved in, IDA PMID:23767959

GO term: positive regulation of phosphatidic acid biosynthetic process
Any process that activates or increases the frequency, rate or extent of phosphatidic acid biosynthetic process.
Identifier: GO:1905695
Synonyms: positive regulation of phosphatidic acid anabolism; positive regulation of phosphatidic acid biosynthesis; positive regulation of phosphatidic acid formation; positive regulation of phosphatidic acid synthesis; up regulation of phosphatidic acid anabolism; up regulation of phosphatidic acid biosynthesis
Parent terms: is a positive regulation of phospholipid biosynthetic process; is a regulation of phosphatidic acid biosynthetic process
Regulates: positively regulates phosphatidic acid biosynthetic process
